# chronic kidney disease

Organism: Drosophila melanogaster
Source: Alliance of Genome Resources disease annotations
Evidence codes: IEA electronic annotation

A kidney failure that is characterized by the gradual loss of kidney function, present for a minimum of 3 months. CKD is classified based on cause, glomerular filtration rate (GFR) category (G2-G5), and albuminuria category (A1-A3).

Associated genes (67):
- Dgat2 (Diacylglycerol O-acyltransferase 2): marker via orthology, IEA based on Dgat2 (Rno)
- Try29F (Trypsin 29F): implicated via orthology, IEA based on KLK1 (Hsa)
- Marf (Mitochondrial assembly regulatory factor): marker via orthology, IEA based on Mfn1 (Rno)
- CG8560 (uncharacterized protein): implicated via orthology, IEA based on CPB2 (Hsa)
- Nos (Nitric oxide synthase): marker via orthology, IEA based on Nos3 (Rno)
- zip (zipper): implicated via orthology, IEA based on MYH9 (Hsa)
- CG9701 (uncharacterized protein): marker via orthology, IEA based on KL (Hsa); IEA based on Kl (Rno)
- Nhe2 (Na[+]/H[+] hydrogen exchanger 2): implicated via orthology, IEA based on Slc9a3 (Rno)
- CG7560 (uncharacterized protein): implicated via orthology, IEA based on MTHFR (Hsa)
- CG30049 (uncharacterized protein): implicated via orthology, IEA based on Ermp1 (Mmu)
- CG8562 (uncharacterized protein): implicated via orthology, IEA based on CPB2 (Hsa)
- CG6574 (uncharacterized protein): marker via orthology, IEA based on Slc19a1 (Rno), Slc19a2 (Rno), Slc19a3 (Rno)
- CG3108 (uncharacterized protein): implicated via orthology, IEA based on CPB2 (Hsa)
- CG42514 (uncharacterized protein): marker via orthology, IEA based on Slc46a1 (Rno)
- CG10062 (uncharacterized protein): implicated via orthology, IEA based on Ermp1 (Mmu)
- CG15890 (uncharacterized protein): marker via orthology, IEA based on Slc46a1 (Rno)
- CG4017 (uncharacterized protein): implicated via orthology, IEA based on CPB2 (Hsa)
- Hr38 (Hormone receptor-like in 38): implicated via orthology, IEA based on Nr4a1 (Rno)
- CG30043 (uncharacterized protein): implicated via orthology, IEA based on Ermp1 (Mmu)
- ry (rosy): implicated via orthology, IEA based on XDH (Hsa), Xdh (Rno)
- salr (spalt-related): marker via orthology, IEA based on SALL1 (Hsa)
- sv (shaven): marker via orthology, IEA based on PAX2 (Hsa)
- CG17036 (uncharacterized protein): marker via orthology, IEA based on Slc19a1 (Rno), Slc19a2 (Rno), Slc19a3 (Rno)
- CG8008 (uncharacterized protein): marker via orthology, IEA based on Slc46a1 (Rno)
- Rtnl1 (Reticulon-like1): implicated via orthology, IEA based on Rtn3 (Mmu)
- CG10051 (uncharacterized protein): implicated via orthology, IEA based on Ermp1 (Mmu)
- hh (hedgehog): marker via orthology, IEA based on Shh (Rno)
- CG8046 (uncharacterized protein): marker via orthology, IEA based on Slc46a1 (Rno)
- mdy (midway): marker via orthology, IEA based on Dgat1 (Rno)
- CG33012 (uncharacterized protein): implicated via orthology, IEA based on Ermp1 (Mmu)
- CG1674 (uncharacterized protein): marker via orthology, IEA based on SYNPO (Hsa)
- CG13160 (uncharacterized protein): implicated via orthology, IEA based on Ermp1 (Mmu)
- CG30345 (uncharacterized protein): marker via orthology, IEA based on Slc46a1 (Rno)
- CG7497 (uncharacterized protein): implicated via orthology, IEA based on Ptger2 (Rno), Ptger4 (Rno)
- bnl (branchless): marker via orthology, IEA based on FGF21 (Hsa)
- CG42264 (uncharacterized protein): implicated via orthology, IEA based on CPB2 (Hsa)
- CG10073 (uncharacterized protein): implicated via orthology, IEA based on Ermp1 (Mmu)
- so (sine oculis): marker via orthology, IEA based on SIX2 (Hsa)
- Tak1 (TGF-beta activated kinase 1): marker via orthology, IEA based on Map3k7 (Rno)
- CG1946 (uncharacterized protein): marker via orthology, IEA based on Dgat2 (Rno)
- Hmgcr (HMG Coenzyme A reductase): marker via orthology, IEA based on Hmgcr (Rno)
- CG31954 (uncharacterized protein): implicated via orthology, IEA based on KLK1 (Hsa)
- CG9416 (uncharacterized protein): implicated via orthology, IEA based on Ermp1 (Mmu)
- Fis1 (Fission, mitochondrial 1): marker via orthology, IEA based on Fis1 (Rno)
- Opa1 (Optic atrophy 1): marker via orthology, IEA based on Opa1 (Rno)
- CG8299 (uncharacterized protein): implicated via orthology, IEA based on KLK1 (Hsa)
- CG10081 (uncharacterized protein): implicated via orthology, IEA based on Ermp1 (Mmu)
- CG8539 (uncharacterized protein): implicated via orthology, IEA based on CPB2 (Hsa)
- CG30344 (uncharacterized protein): marker via orthology, IEA based on Slc46a1 (Rno)
- CG15553 (uncharacterized protein): marker via orthology, IEA based on Slc46a1 (Rno)
- CG1941 (uncharacterized protein): marker via orthology, IEA based on Dgat2 (Rno)
- Gpxl (Glutathione peroxidase-like): implicated via orthology, IEA based on GPX1 (Hsa)
- CG4408 (uncharacterized protein): implicated via orthology, IEA based on CPB2 (Hsa)
- Takl1 (Tak1-like 1): marker via orthology, IEA based on Map3k7 (Rno)
- cnc (cap-n-collar): marker via orthology, IEA based on Nfe2l2 (Rno)
- CG18417 (uncharacterized protein): implicated via orthology, IEA based on CPB2 (Hsa)
- mfas (midline fasciclin): marker via orthology, IEA based on POSTN (Hsa)
- InR (Insulin-like receptor): implicated via orthology, IEA based on Insr (Rno)
- CG30047 (uncharacterized protein): implicated via orthology, IEA based on Ermp1 (Mmu)
- CG8563 (uncharacterized protein): implicated via orthology, IEA based on CPB2 (Hsa)
- CG11961 (uncharacterized protein): implicated via orthology, IEA based on Ermp1 (Mmu)
- CG17633 (uncharacterized protein): implicated via orthology, IEA based on CPB2 (Hsa)
- amon (amontillado): implicated via orthology, IEA based on Pcsk2 (Rno)
- Drp1 (Dynamin related protein 1): marker via orthology, IEA based on Dnm1l (Rno)
- CG32379 (uncharacterized protein): implicated via orthology, IEA based on CPB2 (Hsa)
- CG14694 (uncharacterized protein): marker via orthology, IEA based on Slc19a1 (Rno), Slc19a2 (Rno), Slc19a3 (Rno)
- CG2915 (uncharacterized protein): implicated via orthology, IEA based on CPB2 (Hsa)

Further genes annotated to more specific terms (137):
Acat1 Acer AdipoR amd Ance Ance-2 Ance-3 Ance-4 Ance-5 arg Atet Atg6 Balat BNIP3 CarT Cat CatB cd CG10163 CG10211 CG10226 CG10345 CG10486 CG13282 CG14856
CG14857 CG17646 CG17751 CG17752 CG18258 CG18641 CG18858 CG2736 CG3164 CG31683 CG31689 CG31741 CG32091 CG34355 CG34448 CG3829 CG4822 CG5162 CG5592 CG5665 CG5853 CG6126 CG6231 CG6431 CG6788
CG7084 CG7227 CG7333 CG7342 CG8112 CG9593 CG9663 chico cindr Col4a1 crq Cyp18a1 Cyp303a1 Cyp304a1 Cyp305a1 Cyp6a14 Cyp6a16 Cyp6a17 Cyp6a19 Cyp6a20 Cyp6a21 Cyp6a22 Cyp6a23 Cyp6a8 Cyp6a9
Cyp6d4 Cyp6d5 Cyp6g1 Cyp6w1 Cyp9b1 Cyp9b2 Cyp9c1 Cyp9f2 Cyp9f3 Cyp9h1 cysu Ddc Dif dl Dop1R1 Dop2R dsb emp Glo1 GstT1 GstT2 GstT3 GstT4 hbs HLH54F
if Keap1 knk ldd lectin-21Cb lectin-29Ca Lpin Mdr49 Mdr50 Mdr65 mgl Mondo MRP mTor mys ninaD Non1 Octbeta2R Octbeta3R Orct Orct2 pes phtm Pxt rgn
santa-maria SCAP sns Spn28Dc spo spok SREBP Tehao Tl tna Toll-9 whd

Identifier: DOID:784
Synonyms: chronic kidney diseases; chronic kidney insufficiencies; chronic kidney insufficiency; chronic renal disease; chronic renal diseases; chronic renal failure
Parent terms: is a kidney failure
Child terms with annotated genes: end stage renal disease (147)
